Gene set: lesions
Species: Homo sapiens
Database: Harmonizome dataset GeneRIF Biological Term Annotations
Set type: biological term
Association: gene-biological term associations from literature-supported statements describing functions of genes
Measurement: association by literature curation

Genes (1016):
MIR195 JAK3 TNFSF13B MMP10 CCR2 SLC2A1 ENAH TAGLN LOC100128356 HLA-DQB1 TOP1 GJB2 TAC1 B3GNT2 ABCB1 LYPD3 TLR3 PDCD4 ERAP1 ARL6IP5 PLIN2 CCL26 IMP3 CDKN1A MIR27A
KCNH1 CLU FOS PMEL POLQ TNFAIP6 CSNK1E IL2RA NPR2 FMR1 SLC7A2 CD9 HSD11B1 PYCARD GPC3 PTK2 BMP2 CSF1 TERF1 ODC1 TP63 S100A7 EFNB2 CTDSPL CTSK
CTTN PCNA MAPK1 ITGB3 GSTM1 DELEC1 OGA IL21 FKRP ASXL1 SLC6A4 ZEB2 TXN NINJ2 MT-ND3 CTCF HSPA5 SNAI1 TEK CEACAM1 PTCH1 CD14 GATA3 SLC1A1 ALCAM
YAP1 CXCL16 DYRK1A MKI67 PSMB8 HNF1B ACE CDK2AP1 CCL17 TLR9 CAT SOX10 CDT1 ALOX15B DDIT3 BACH2 KPNA2 SMAD3 LIF TPH2 VTN VCAM1 CDK4 MSH2 CPS1
SELE HOXB2 GLI3 EBAG9 PAX2 PRKAR1A S1PR1 SLC12A1 SOX2 REV1 PRKCZ EZR MMP9 BTNL2 ALOX5 BIN1 SOX9 PI3 HLA-E RPS6KA6 PTX3 NPNT SLC6A2 MLH1 CX3CL1
CNTNAP2 XIAP STEAP1 RUNX3 POLH INHBA ELAVL1 SIRT6 PGF KITLG MIR328 SOST CYLD MIR181B1 BSG CTNNBIP1 TDP1 CXCL12 MCM7 FAAP24 APOE DUOX1 SCN8A MTA2 MYLIP
HAS3 AGTR1 VEGFA CD247 APP IL9 KCNJ5 RUNX1 GLP1R CD160 RNF8 APOM AGRN VIM EDNRA IL1RN POU4F1 BIRC3 NF1 COL1A1 CSF2 RAF1 PDIA3 TGM1 BGN
LPL CD34 POLE BIRC5 DPEP1 BCL2L1 BEST1 EGFL7 ITGA4 TNFAIP3 MTOR IFN1@ GIPR AMBP PRLR CCL7 NFIA TBXAS1 KRT14 COL2A1 PROK1 PARK7 LOXL1 COL18A1 HR
IL1B TLR2 PGA3 TGFB2 EGFR CALR HLA-A XRCC6 BCL11B AREG FOXE1 MEN1 HSPA1A COMP KRT5 CXCR4 F3 GP1BA MMP12 ABCG2 VDR LGALS8 PDCD10 LRATD1 HSD3B1
ITGAV FOXP3 PINK1 POLI NCF4 AMACR SREBF2 AQP4 FOSL1 FGFR2 CDC25A BCHE EIF4EBP1 STS NKX3-1 KRT15 IL17F COQ2 MTDH POU5F1 RAD51B TOR2A NTRK2 HLA-B DHFR
CHRNA5 PPARG MIR155 PPP2R1A PRKCH SMAD6 PDPN SNCA TMSB4X HK2 CSNK2A1 TXK ERG F5 CALB2 CD200 IGF2BP3 TLR1 EP300 PAX8 MIR141 TMPRSS2 HAND2 NOS2 TP53INP1
CTNNA1 NTF4 FASLG P2RY12 NTHL1 AFP PPP1R1B TNFRSF1A BMP4 TINF2 SELP NME1 SCN5A OXTR TRPV1 CD44 LCN2 CDKN1B FGF10 DIRAS3 IL17C HLA-G EPCAM CYP19A1 BRAF
CADM1 WLS NDP PON1 CTNNB1 TAP1 TMEFF2 SCRIB AIMP1 TNFRSF19 MIR31 PTGES DCC CYBA LDLR WEE1 IFI30 EPHB4 NOG APC PARP1 TRAF3 CYP1A1 IGF1R IHH
EMB CCL3 FLG MSH6 FOXP1 SAMD1 PIK3CG FANCC NDUFV1 IFNA1 TNFRSF6B L1CAM MIR221 IL10 NOX4 IL32 SERPINE1 TERC TTC21B HSD11B2 XRCC1 KRT10 PAPPA SPP1 ABCB4
NEIL1 TGFB1 PTP4A3 MIR106B CFH ZNF582 IL33 PIK3CB HSPH1 CCNA2 MERTK BLM SERPINB4 BMP3 CXCR3 CASP14 FLT4 CD38 CD1D GLA PAX3 POLG LRP5 CCR4 HIF1A
SMC6 ETV1 LGALS9 TNFRSF4 UIMC1 TCEA1 NFATC1 COX7B PARVB SREBF1 LMAN1 CNN1 FBLN1 PGP SKP2 LGALS3 PAX1 TERF2 RIT1 CD274 FLT1 MBD2 IL13RA2 APOBEC3B NUP88
ALDH1B1 CYP4V2 IGFBP3 IKZF1 CYP4F8 FGB FABP3 KLF6 H2AX ABCA1 NGF NLRP2 NEIL2 MMP1 COL11A1 RASSF1 PLA2G4D PIK3CA OSM SHOX2 CCNB1 HMBS PRAME NOTCH1 CANX
PROM1 FAS EDN1 ANXA2 DDB2 RXRA ANXA1 ALDH1A1 RPS6KB1 ESR1 TLR4 CRP MYC PDGFA CXCL9 WNT3A POLN TNFSF14 MIR146A SUCLG1 EEF1A1 TGFBR2 MUC2 MUC5B IGF1
F2RL1 HMGB1 ITGAM FHIT POLK PLK1 RETN RBBP8 WT1 ALX4 ACE2 HPSE CBL FASN CSRP1 SFRP2 FCN2 SERPINF1 EPHB1 ANGPTL1 CD4 HTRA1 TERT IRF3 ATMIN
RBP1 EPOR IFNB1 DEFB103B INS APOA4 MDM2 DKK1 TRPV4 NODAL ABHD2 RBMX IL2 TFF3 ADIPOQ SOD2 ST3GAL4 DAPK1 BUB1B KCNJ10 HES1 POLD1 IL18 BRCA1 IL4
SP1 EDNRB BAK1 CLDN1 TAPBPL TNC FCGR3A CYP2D6 HTRA3 LORICRIN RCHY1 CTSD LTB4R2 DMBT1 UCHL1 GLMN CASP8 ITGB1 CDC6 PLTP CLDN18 HYOU1 PTPN11 MITF NEWENTRY
S100A9 EPHA3 IDH1 SMARCA2 SUMO2 MBL2 CXCL10 F2R DSG3 MUC5AC CCL20 KLK10 HUWE1 BMI1 VCAN SPINK1 S1PR5 KRT2 PSCA FGF7 LIPC APOA1 NFKBIA MMP8 FABP5
RAD17 MAP3K14 SPN WWOX SDC1 PLP1 NUCKS1 DEFB1 DEK KLK3 SMUG1 CSPG4 SUMO3 LGR5 CHAT USP6 MAGEC1 RB1 SYPL2 S100A2 NPPB CD163 CHEK2 SOD1 PAEP
MAP3K7 RNF168 P2RX7 SMAD4 ITGA2 TNNT2 SERPINB2 NECTIN1 TEAD1 PPARD CETP CCL16 MIF CD8A CCM2 AHSG FST GCM2 FLT3 TRIM28 TAP2 LAMA1 PIK3R1 MMP3 CCN2
SLC7A1 PTOV1 MDC1 PGC TAB2 VEGFD HP HCRT RFC1 TFE3 BLID HGF PTTG1IP PEBP1 CCR7 FKBP5 TNFSF11 TGFB3 ERCC6 MMP27 ADAMTS13 CYP2E1 AQP3 AGR2 HSPA4
XPO1 PLAT HLA-DRB1 SLC5A5 SMARCA4 MFN2 ANPEP BDNF SCGB3A1 CST6 BAP1 NFKB1 HMOX1 FABP4 IL16 FOLR1 RRM2B FSTL3 NAV3 CAPN3 WNT2 RAD18 UBE2B MMP2 GJA1
TSLP EYA4 CTAG1B SPINT2 IDS MIR335 TAPBP SYK FBLIM1 NOTCH3 SOX17 CEACAM5 ATP1B2 SLC25A15 STMN1 MMP11 CD1A LYPD5 KLF4 CCR6 NCAM1 TNFRSF11A MTAP HDAC1 ALB
IRF4 DNMT3A GPC1 TREX1 TOP2A PLA2G10 PF4 PDE11A APOBEC3A CEBPB MAVS HRAS LDHA MUTYH MGMT SULT1E1 LIG1 PPP1R14A PARVA GNAS TP73 AQP2 VEGFC MUC1 SHC1
MC1R IL31 CCL5 UBE2C COL11A2 KRT19 TNFSF4 MUC7 SORT1 GNA13 CD248 RHOC MIR34A WNT5A SLC2A2 BCL2 NR1H3 TWIST1 CD40 MSI1 IL23A CHI3L1 SERPINB5 IL12B LEP
SMAD2 FSCN1 TNFRSF8 MCM2 VWF CD40LG FKBP4 TGM2 ABCC6 RIPK1 SPRR1A XPC PKM DTL VSIG4 ERBB2 RPLP0 KRT7 CCND1 PTH LGALS1 KRAS TRB PRL POSTN
CUL4A SEPTIN9 PMS2 IRAK1 POLL FAP HMGA1 IL6 KISS1 ESR2 PLG NR0B2 CX3CR1 SOS1 NCEH1 MSLN ACTA2 RPTOR PIGR LIPG CDX2 NR4A1 MYOCD CAV1 ARMS2
GSTT1 GLI1 S100A12 AGT MPO BRCA2 STAT3 S100A13 GSTP1 GYPA IL15 FGFR1 SGTA LAMB1 CCL2 PDE8B NOTCH2 PTEN CTSS GZMB ANOS1 ATM KCNH2 BDKRB1 TNFSF15
MLH3 APEX1 TYMP CXCL8 SEPTIN1 ITM2B AKT1 LPA PEPD CCN1 GFAP MMP7 PLAUR AXL FLCN RASA1 IGF2 CDKN2B AGER ANGPT1 MIR150 EPHA7 PDCD1 PDGFB CASP1
AICDA PDGFRA TP53BP1 MRE11 ID1 NBN ABO MSR1 CDH1 RARRES2 DEFB4A SMAD7 EGR1 RAD50 CD58 ENPP1 TP53 CSF1R CHRNB1 DPP7 CLSPN IRS1 AURKA ALDH2 ERCC8
CCR5 NOS3 SLC2A3 TIMP1 NEFL MPG LIMS1 GATA4 MAL ADAM17 RARB GNA12 VHL MMP13 AIP LTA4H SERPIND1 KIT SRY XPA DDB1 CHGA KDR MS4A1 BMPR1A
LAMC1 YWHAQ SPI1 LTBP1 APOB CAMP ADAM9 ICAM1 IKBKG NFE2L2 MAD2L1 CUL4B MAD2L2 FGF2 GATA6 C3 ELN PPIA MCL1 MX1 ITGA9 MTHFR NES KRT20 LGMN
STAT5A LTB4R IGH SERPINB7 PDHA1 PTGS2 TFRC ERCC2 KRT13 SRC FN1 RAD51 OLR1 ATR TPSAB1 XRCC3 IL7 PLAU NRAS ALKBH2 HOXA11 NQO1 RYR1 SRF MIR222
TUBB3 CD27 CHKA KLRC2 RPA1 SND1 PML MIR21 MIR197 LAMP3 SCN2A CREBBP OGG1 CTSL TNFSF13 EVL LEPR PROX1 BHLHE41 NOD2 CD86 PGR CCL4 IFNG DCLRE1C
NECTIN3 IL13 GREM1 PHB1 S100B CD47 SF3B1 B2M CYP26B1 CHEK1 NPHS2 SPAM1 ERCC1 MUC6 XAGE1B P2RX2 SUMO4 KRIT1 KRT17 MAPT ITPKC IL11 POLB COPS5 MUC4
DLC1 HOXB4 MLANA TNFRSF11B SLX4 SLIT3 TNF PIN1 ANGPT2 F13A1 FA2H CDKN2A S1PR3 SCAP CASP7 BMP5 KLK6 CMKLR1 SPARC GNAQ HBEGF BAX SMC5 PRIMPOL KRT75
CD74 LINGO1 MAML2 TLR5 PRF1 MAPRE2 HEY1 ENO1 CEACAM6 ZEB1 HOXB7 ENG CD209 IL17A IGFBP2 DCXR
